# LMX1A (LIM homeobox transcription factor 1 alpha)

Organism: Homo sapiens
Source: ChEA3 tissue library, breast
Content: genes co-expressed with the factor in samples of this tissue

Co-expressed genes (300):
CFC1, PHB1P10, RP11-348M3.6, CLCP2, AC004985.12, OR5BE1P, TGM7, RP5-944M2.4, DDX39AP1, RP11-41L14.1, RP1-101G11.2, OR4F4, IGHVII-60-1, RP4-775C13.3, FABP12P1, OR2T29, TRBV5-3, MS4A2, EPHB6, BRD9P1, BOD1P2, DPPA5P2, RPSAP71, IFNWP15, RP11-61F5.1,
RP11-545E8.1, OR4N5, RP11-460E7.9, OR5AK1P, DCAF13P2, OR5AW1P, RP11-48L13.1, OR5B2, RPL12P23, OR2H4P, CTD-2535L24.2, RP3-388N15.2, DUXAP4, OR2AP1, AC026150.6, RARRES2P5, PGGT1BP2, NEU2, MED28, SCRT2, TRIM64DP, RP11-342M1.7, OR2A13P, LCE4A, CLUHP6,
TEX21P, DNAJA1P4, RP11-646E18.3, CTD-2623H2.7, DNMT3L, OR2T5, KCNA10, IGHV3OR16-6, RP11-713C19.1, RP11-736I10.2, AC103564.6, RP11-336N8.1, RP11-118B18.3, OR9A1P, THA1P, SYPL2, GPR101, FTLP15, FAM90A27P, KRTAP16-1, RP5-996D20.3, SPDYE20P, RHBDL1, IGKV1-35, KRTAP9-1,
IGKV2D-24, CCDC188, ADAMTS7P1, OR2T2, OR2AD1P, ACTRT1, ZSWIM2, RP11-176H8.3, KPRP, OR5L1, UGT2A3P7, RP11-583F24.5, OR5L2, UBFD1P1, FGFR3P5, PES1P1, AC022210.2, ACKR5, RP11-206P5.2, PHB1P1, IGKV3D-7, RP11-428P16.2, ZFC3H1, RP11-77G22.2, RPL36P18,
AP000797.1, RP11-775L16.1, RPL7P51, RP11-655G22.2, RP11-1K3.1, EFL1P2, RP3-359N14.1, KRT128P, SPATA31D1, DACT2, DISP3, RP11-12D5.4, ZKSCAN7P1, OR5A2, GS1-590J6.2, BTNL3, RP11-332P22.2, TSR2, OR1D5, CNOT3, DNM1P32, RP3-508D13.1, RP11-659G9.1, IGHVIII-25-1, FTH1P26,
RP11-684B2.3, AL356289.1, OR2X1P, OCM2, RP11-160C18.4, VN1R64P, RP11-62G11.1, CCR3, C3orf22, RP11-420H19.2, RP11-738O11.9, RP11-38O23.3, OR2Q1P, ANO7L1, MRPS21P6, LCE2C, RP11-578F21.13, NGB, OR7E90P, RP3-406C18.1, CTAGE13P, RP11-748L13.7, RP11-254A17.1, RP11-440L16.1, ATF4P3,
KIR3DL1, LCE2B, VN1R69P, FECHP1, RPS17P17, AC002984.2, OR1C1, RP11-569D9.5, SLC25A15P3, PKHD1, ADAM3B, VN1R13P, ACTL6B, NUTM2HP, RP11-118N24.2, RP1-197J16.1, TXNRD3, AC007618.3, IFNWP9, RPL3P9, KPLCE, MTND4LP31, PLET1, SLC6A19, CTD-2033D24.2,
NANOGP6, OR6X1, IFNA4, TRAV8-5, GZMB, CTC-233O10.1, RP11-284H12.1, SIN3B, RP11-680G24.1, RPL17P45, KRT71, CBX1P4, IGHV3-37, EPX, RP11-179G8.1, MTND3P24, CTF2P, RP11-382B18.6, AC011515.2, AC114760.1, PRAMEF7, RP11-430H12.2, OR7G2, RP11-219I21.1, PRAMEF32P,
AC012493.1, MRPL9P1, OR10H3, SLC39A7, RP11-419L20.2, OR5H1, LCE6A, SAGE4P, PSG6, RP4-775C13.2, AC092159.1, RP11-727A23.8, FGFRL1, DNAJA1P2, RP11-367J7.4, SIGLEC5, FOXE3, SRRT, DUOXA2, SLC25A20, RP11-362B23.1, NBPF21P, RPSAP64, RPL23AP27, RP11-344G13.2,
GABRG1, GSX1, ATG16L2, RP11-25P11.2, GAPDHP31, SERTM2, CROCC2, CUBNP2, ARL2BPP5, RP11-335F8.2, RP11-428P16.3, AC092638.1, IGKV1D-35, AC105342.1, RP11-552J9.12, YBX3P1, IFNA12P, FCAMR, TEX46, TIMM17BP1, RBMXL3, OVOL3, SUMO2P19, GSG1L2, IGKV2D-36,
RPL31P57, CYP4F9P, CFTRP2, IGKV2-10, MICC, PRR20C, LCE1D, IGHV3-36, RP5-981L23.2, CHRFAM7A, RP6-159A1.2, GJC1, CHRM1, AC010240.2, PLA2G12B, CICP3, AC096649.1, VTA1P2, OR4A17P, AC093106.6, WBP1LP6, LCE2A, RP11-453O22.1, RP11-32A1.2, CIB3,
RP11-134N8.2, RP11-75A9.3, RP11-467M13.2, RP11-805F19.4, OR7E28P, RP11-795F19.5, RP11-813B8.1, OR4A7P, EVX2, RP11-618M23.1, AC116050.1, SHD, CHCHD3P2, TUBB3P2, BPI, MRPS33P4, DUX4L52, PRR20A, PRR20B, PRR20D, PRR20E, TCEAL4P1, CASP3P1, IL9RP2, ZDHHC22
